# cullin-RING ubiquitin ligase complex (GO:0031461)

Organism: Caenorhabditis elegans
Source: WormEnrichr library GO Cellular Component GeneRIF Predicted zscore
Set type: genes predicted for the term from their co-expression with genes already linked to it

Genes (200):
F26G5.1, meg-4, usip-1, prom-1, C36A4.4, T09B9.1, Y52E8A.2, aka-1, pup-2, uba-1, pak-2, hpo-40, ptr-2, C42C1.8, F26A1.1, sqv-7, H04D03.2, pgap-1, rpt-5, rpt-4, gldi-5, fem-2, pzf-1, trcs-2, glp-1,
fbxa-170, mex-5, R05H10.3, ZK524.4, ima-2, plk-1, F54D10.5, F48A11.4, F52B5.2, rpn-9, ZK616.5, C50E3.5, F18A1.7, vpr-1, tcab-1, C27C12.3, tag-307, mex-6, M01E5.3, C05C10.5, ubc-9, C01G5.5, fsn-1, T04A8.8, sup-17,
ZC53.1, cdc-25.1, mina-1, spn-4, cdc-48.1, rad-54.L, xpo-2, ima-1, ekl-5, W06B4.1, skr-17, xnd-1, oops-1, C48B4.9, mip-2, gpd-4, puf-5, F07H5.10, usp-4, C04B4.2, snpc-1.2, F31B9.3, R05G9.3, eif-2A, zipt-11,
Y50D4C.6, cutc-1, cey-3, K07A1.17, C50B6.3, cpb-3, asps-1, inx-22, fbxa-215, puf-6, M01E5.4, F32D1.7, pbs-7, zwl-1, usp28, ifet-1, rpt-1, tbx-36, app-1, cyk-7, trcs-1, sun-1, ran-1, gex-5, gyg-2,
puf-7, bath-41, K09E3.7, T22D1.5, mip-1, tdpt-1, pfn-1, gna-2, egg-3, meg-3, pdp-1, orc-1, R02F2.4, cyb-2.1, ran-3, marc-3, meg-2, wee-1.3, Y39B6A.10, picc-1, hxk-1, npp-22, cchl-1, air-1, bath-30,
gla-3, pbs-2, T05H10.1, ooc-3, ent-5, rga-3, rcor-1, aos-1, R04D3.3, wago-1, edc-3, gpd-1, usp-46, W05F2.3, oma-2, pas-1, tbp-1, W02D3.4, ufd-3, W02D9.4, cpna-3, pie-1, gld-3, C16C10.1, gon-14,
ccz-1, mei-1, F55A12.5, gras-1, pph-4.2, tbc-2, F56C9.3, inx-14, wdr-4, mff-2, Y73B6BL.23, F23D12.2, ucp-4, gln-6, srdf-3, daf-18, T12G3.6, rpn-7, pal-1, zif-1, mre-11, meg-1, vps-39, rpn-5, F14D7.2,
T21B10.4, deps-1, lotr-1, zipt-7.1, F35C11.5, mes-1, F02E8.4, B0261.7, hop-1, fem-3, cyb-2.2, F41G3.6, samp-1, drp-1, Y18D10A.11, ran-4, act-2, pos-1, dvc-1, pgm-3, vps-26, pbs-4, F14H3.5, F14H3.4, F08F3.6
